Organism: Caenorhabditis elegans
Source: TF2DNA, genes with a predicted binding site upstream (part 2 of 4)

Predicted targets, continued:
C05D12.4, C13F10.6, W03D8.11, C11E4.7, psf-3, fbxa-161, E02H1.5, sri-70, klf-1, syp-5, comp-1, Y57A10C.8, flp-19, Y82E9BL.2, cyp-25A4, Y14H12A.2, hpo-19, C13F10.7, Y59A8B.24, D1037.1, znf-236, gcy-11, nhr-11, F53A9.9, srw-107,
Y81B9A.4, ark-1, C09H10.5, cct-2, unc-6, efhc-1, T25E12.14, B0393.7, srbc-23, srw-61, F53A2.9, F53C3.3, cya-1, cyp-13B1, T03F1.12, F59A6.3, R11D1.3, hlh-10, C05C9.2, F15D4.6, osm-8, nob-1, str-84, fat-7, gphr-2,
cnnm-3, ZK697.8, ssq-3, nssp-47, srbc-21, col-80, twk-20, best-9, Y53G8AL.3, ztf-22, nuo-5, smp-1, srt-61, ubxn-1, F53E4.1, F13A7.14, clec-140, srw-57, Y22D7AR.7, spig-16, fbxc-45, F37A4.4, Y17G7B.12, B0205.4, Y38H6C.9,
heri-1, gex-4, cas-2, C06A8.6, plx-2, sams-4, lhpp-1, R05A10.5, usp-4, F35G12.7, nhr-143, fitm-2, C05E4.12, F49H6.15, T23F6.2, F46F5.13, F53F4.12, rpl-6, Y38E10A.22, bus-1, R02F2.6, ech-3, C27F2.6, pnn-1, srz-75,
npr-27, K06H6.1, T24D5.1, C02F5.10, srsx-7, C28A5.2, K07H8.8, nssp-49, Y54F10BM.3, srw-6, C30F8.3, dmsr-11, che-11, mup-4, srh-149, F54H5.2, cpx-2, F56A8.4, T25G12.6, Y48G1C.13, nhr-17, hrde-1, nspb-11, nkb-2, H35N09.1,
D1086.10, F33E2.10, F43E2.9, srw-2, trpl-2, C24A3.1, C09E7.4, K11D12.7, R05A10.7, C28C12.11, F14D7.8, F20D6.8, F46F2.4, mei-2, pqn-80, ech-4, cgr-1, rpc-1, Y106G6G.1, bath-37, F49H6.12, perm-3, R53.4, ubxn-2, clec-215,
T20D4.16, kcnl-4, Y57A10C.11, smn-1, K08C9.10, T28H11.8, F28A10.10, fbxc-18, hrg-3, K04H8.3, K08D8.5, fars-3, F34H10.5, sri-6, F02H6.3, Y75B8A.34, M04D5.3, srv-13, marc-3, R13H4.5, cut-6, hpo-18, F36H12.9, acdh-2, Y39A1A.20,
syd-2, nhr-288, snb-5, R151.4, sri-40, pir-1, cul-3, srw-11, hap-1, acr-14, dhs-21, ech-1.1, F37A4.1, suf-1, F38B7.3, ZC239.16, Y105C5A.1272, twk-44, Y39A1A.10, cox-19, zfyv-19, rpl-36, F47G4.4, fbxb-41, srv-32,
ate-1, lid-1, srbc-66, pugs-3, F46F5.14, srh-135, gsy-1, F49C12.15, rpl-27A, D1081.5, T28D9.12, lgc-23, R02F2.5, melo-2, nep-19, ver-1, C49H3.12, Y110A2AL.7, vig-1, C35D10.5, srr-7, lipl-6, C04G6.6, sod-5, ceh-14,
str-6, tsct-1, riok-2, F54F7.9, klp-12, T05A1.5, R05G6.12, B0261.5, iglr-3, ZK697.1, egl-6, alg-3, srg-64, C54G7.1, M176.4, F01D5.1, clec-68, col-149, fbxa-100, dct-17, lelo-4, F55H12.4, D1007.15, adpr-1, Y48G8AL.16,
crld-1, hid-1, hsp-16.49, T28F4.3, F13E9.13, T12A7.9, dhs-12, mtre-1, Y40H7A.10, lgg-2, tin-44, tsp-18, T12D8.5, C17E7.12, T20F10.2, ptr-9, oac-19, srw-73, F08F1.4, C35C5.10, srt-44, F36G3.2, nhr-50, C12D5.4, srbc-7,
F32H5.1, ifta-2, slc-36.1, srt-23, cpg-3, cal-4, Y37E11AL.5, bre-3, F35C8.9, rtfo-1, idi-1, F10E9.4, eva-1, dve-1, srw-122, C26F1.1, nhr-59, Y51H4A.13, K06A9.3, inx-2, srd-16, cnc-11, rpoa-12, clec-165, T23B3.6,
lgc-21, nduv-2, hpo-15, ccpp-1, memi-3, pes-5, srt-64, K04C2.2, C25A8.5, hrg-6, F12F6.8, C07B5.8, msd-4, Y37H2A.11, tag-314, F13B12.4, fbxa-159, C55A6.3, R05H11.1, nphp-1, Y116A8C.37, nhr-202, algn-14, del-4, ZK228.13,
mog-4, dcaf-13, C50F2.2, F32H2.10, clec-187, col-106, inx-5, cox-18, gmps-1, enu-3.5, abhd-11.1, B0507.9, hum-2, ttyh-1, col-35, rga-3, lin-54, F17E9.2, vps-53, linc-1, pigl-1, C14A6.3, R160.6, hpo-32, arrd-2,
srx-74, nhr-21, hlh-25, M04B2.7, eif-2Bepsilon, F34H10.1, math-24, C14A6.13, clec-202, C48B4.3, cyp-34A8, C49F5.6, swan-2, tif-1A, npr-14, M03C11.3, lido-10, ZC196.3, glb-21, magi-1, W02B12.13, Y75B12B.10, F27D4.4, ZK1098.9, metl-6,
acs-7, str-48, pab-2, ife-5, rfp-1, C23H4.8, poml-2, col-68, aly-1, C54E4.4, srw-100, sluh-7, rle-1, abcf-1, ZC443.1, ddl-1, herc-1, ZK896.5, numr-2, vha-8, plep-1, ZK632.2, akt-2, Y54G2A.49, Y116F11A.1,
gldi-7, nhr-199, npr-10, R04B3.3, hum-10, srx-59, F57F4.2, str-141, cyp-25A5, slc-30A9, T09B4.3, K02E7.6, abf-4, srh-145, W09C3.7, F38A1.6, kin-16, dhs-31, ska-1, cest-35.2, Y18H1A.15, str-248, bath-10, col-115, R05C11.2,
ncs-1, egl-27, srh-236, acl-11, srx-35, twk-43, zipt-2.1, clc-10, Y41E3.19, tkr-3, sam-4, R13D11.11, F28E10.4, F35C11.3, srx-32, tsp-3, T19D12.6, col-120, T22C1.11, ZK632.12, argk-1, irld-17, T08G5.7, C17D12.3, W03G11.3,
col-129, cus-2, srm-2, F07G11.1, C45B11.6, lgc-11, unc-55, che-2, dnj-7, srw-133, T10H9.1, san-1, W02D9.4, mrpl-11, elo-2, lyst-1, pigq-1, R07B7.10, hlh-26, tbc-16, F33D4.4, Y46G5A.18, sorf-2, unc-52, math-17,
dhs-13, ruvb-2, trx-5, mfsd-13.2, ethe-1, haps-1, srt-52, hst-1, suox-1, C17F4.11, fkh-8, B0507.6, vps-50, dlc-3, odr-1, Y53F4B.43, C46F11.6, Y18D10A.23, B0403.6, nra-2, slc-25A18.1, ZK546.5, F53H4.3, F47C12.11, ZK418.6,
prx-10, Y56A3A.2, eri-5, pab-1, pals-30, F29D10.2, rpn-5, T04F3.1, srw-91, nduc-2, Y73B3B.3, pdi-6, dsc-1, exoc-8, acs-21, R09H10.3, met-1, F28B1.9, srj-6, atgp-2, K08E4.8, hrg-14, sre-20, Y9C9A.17, F41C6.4,
ugt-7, srab-3, nep-13, C46H11.2, gsp-2, F46H5.4, pmk-3, K09E2.2, ain-1, hint-1, F10E9.10, C46C2.2, Y52B11A.20, rhr-2, fbxb-35, snfc-5, T16D1.1, F56C3.3, grl-21, DH11.5, T07G12.8, K07C5.13, F45D11.14, rpt-5, F41H10.5,
ncx-10, lgc-48, nars-1, C41H7.2, oma-2, T02E1.6, CD4.8, col-85, rpl-32, clec-223, F12D9.2, str-118, F09G8.10, vps-20, cln-3.2, rpl-30, srx-48, M60.7, K03D3.2, chil-16, meg-3, nhr-147, nlp-23, grl-18, asp-12,
clec-98, gpcp-2, F45F2.11, pfk-1.2, tfbm-1, C15H9.11, oac-26, col-152, Y54G2A.45, Y17D7C.1, F26A3.1, dma-1, lec-10, syd-9, ZC434.4, M151.9, pstk-1, ari-1.1, nhr-37, C56C10.7, W05E10.2, mtcu-1, M153.3, F09G2.1, btb-16,
flp-20, T23F2.5, Y36E3A.2, acy-4, sgn-1, srw-35, melo-3, F40E3.3, F55G7.3, F28B4.4, flp-22, cyp-14A1, xpd-1, K08H2.3, C45H4.18, F32G8.3, slc-36.3, npr-36, abts-3, har-1, mpz-1, C18D11.3, srlf-30, mafr-1, rsp-5,
cpb-3, tbh-1, R10H1.1, F14B8.5, sydn-1, T23F4.2, chtl-1, srab-23, nyn-2, Y53F4B.23, F22E12.3, irld-48, srt-4, Y54G9A.7, grd-9, dylt-3, Y1A5A.2, R05G9.3, aipr-1, R02F2.8, etfm-1, str-87, lec-11, F56C9.8, dph-1,
ZK813.4, C34G6.3, F10D2.8, npp-15, srw-137, W02H5.12, C25H3.1, srv-22, Y60A3A.21, Y39F10C.1, hrg-10, R05A10.8, copz-1, C04G6.2, exc-7, sri-9, str-102, F55G11.8, R160.2, pps-1, arrd-16, cat-6, W05H12.4, spd-5, F32H2.8,
sri-13, tofu-5, fbxa-126, ufm-1, tag-273, gst-42, Y73F4A.1, trxr-2, mbtr-1, npr-18, ric-8, str-32, ssb-1, smc-6, F26F2.5, lntl-1, C47F8.7, spp-31, W04A4.3, K10H10.6, str-3, C17B7.4, F35D2.3, fbxl-1, mig-21,
ZK112.3, sre-11, vps-35, srz-23, thoc-5, srt-65, F39H11.1, srbc-2, K11D12.13, C08F11.2, K06H6.5, F10D11.3, str-207, T26E4.2, lido-4, srg-21, F25E5.9, srd-68, C34D4.10, T27F6.7, hpr-17, R07E4.3, lips-17, mpdu-1, R07B7.6,
R11F4.2, srh-251, ZK1236.5, gtnt-51, Y105C5B.1413, rab-8, ndx-3, Y45F10A.7, rad-8, srab-14, glb-33, R148.3, D2096.11, lpd-8, T05B4.4, pzf-1, ceh-62, daf-31, W06G6.20, sur-7, natb-1, C44C10.10, arx-2, srsx-24, ptr-12,
snr-6, D1005.5, srx-62, sesn-1, msp-74, spe-44, T03F7.6, K08E5.6, mxt-1, cua-1, pks-1, C18H9.5, C39B5.5, dpy-3, T24C4.5, fbxc-15, ced-2, gpa-6, C46F11.4, Y51H4A.6, Y50D4B.7, T02E9.5, srd-8, Y42G9A.3, Y73B6BL.29,
clec-72, F19D8.2, C30F12.5, lbp-4, F22B3.5, bus-2, dmsr-2, srg-13, str-260, F47B7.2, srx-135, egrh-3, str-243, F52C6.4, W07G4.8, nssp-1, F56G4.7, oac-56, H01M10.1, F35E2.1, C37A5.7, simr-1, cyp-33C9, npp-27, rpt-6,
sri-7, gmpr-1, ikke-1, T24D5.4, irld-61, sinh-1, rha-2, F17C8.9, M142.5, tag-353, endu-1, 21ur-4153, lgc-27, oac-49, C40A11.8, fbxa-144, F30H5.5, fut-1, Y54G2A.52, mca-1, srw-145, srsx-32, T24D1.2, Y54E5A.2, fln-1,
R09E10.2, ZK1248.15, hex-4, eor-2, chil-9, srw-21, T01G5.8, Y79H2A.3, hrg-9, C09F9.2, cec-10, H12I13.6, srab-6, Y54G2A.26, cars-1, lin-13, B0304.4, F20G2.6, T16G1.4, F34H10.3, vps-4, F09E10.5, nhr-260, F53A9.8, ZC13.1,
C45G3.4, hdl-1, cutl-8, spe-40, Y116A8A.4, unc-103, C09B9.85, ZK1010.5, Y69A2AR.32, metl-13, C15C8.5, K02E7.10, Y87G2A.20, ZK1307.7, R10E8.1, slc-9B.2, F13H10.1, Y59E9AR.7, tdpo-1, R11G1.7, srw-43, fipr-18, gly-12, srp-1, srsx-18,
F55B11.4, fbxa-215, mnp-1, B0285.6, fut-2, gtnt-38, F14E5.8, gtnt-52, pitr-1, sra-8, T02E1.2, C04E6.8, flp-14, vha-13, srh-194, dpm-1, C12D8.9, Y54F10AL.1, cyp-35A5, ZC317.2, str-38, F56C4.4, gld-3, F19B10.11, nspb-6,
daao-1, spig-13, F26D11.1, dct-13, pgl-2, srh-247, F25F8.1, C14B9.3, R144.10, F35D11.3, drh-3, ddn-1, Y51A2D.21, cyp-34A2, C34E7.3, C11D2.3, C15B12.4, Y39E4B.11, ugt-17, dph-5, sbp-1, fbxb-51, F36H5.9, C03B1.1, kin-3,
cec-8, C24H12.4, gtnt-46, str-156, ceh-58, srbc-67, eng-1, F40E3.7, C04F12.16, F17H10.4, Y46D2A.1, bah-1, rsp-8, rad-51, K10C9.4, K08C9.5, C09F12.3, C16A3.5, trhr-1, F26A1.14, btbz-2, F55A11.8, Y52E8A.2, col-143, F35E2.2,
irld-29, ZK1010.8, tag-340, W09C3.3, fbxb-92, F16G10.13, pcp-1, 21ur-11407, srx-2, fzo-1, efl-1, srj-49, F20B6.1, Y38F1A.2, F19C6.3, lec-7, K07A12.5, C55A1.1, pid-1, D1081.12, lbp-3, ZK688.4, srh-82, F53F1.6, B0511.12,
lgc-7, Y75B7B.1, Y51H4A.5, nlp-48, srw-140, ZK688.10, srh-79, tsp-2, F09C6.11, E02A10.3, Y53H1B.4, srw-132, srh-46, rps-15A, kola-4, ugt-52, B0554.2, tag-275, ubxn-6, F56D1.1, clec-207, srsx-31, asp-4, fbxb-114, pigs-1,
Y23H5B.3, math-16, ZC190.8, srv-2, bbs-4, F53H2.1, tag-115, smi-1, R05H10.3, C54C6.4, T13C5.9, ZC84.7, mod-5, Y113G7A.16, F53F10.8, C05D9.9, Y50D4A.5, sea-1, D1025.1, T10B5.7, kcnl-2, Y45G5AL.1, exos-8, F41E6.15, C51E3.6,
sms-3, gldi-5, bgal-2, C48B4.11, F57C9.4, irld-24, mct-2, W09G3.1, fbxa-42, T27A10.2, C16C8.5, nas-31, K08E7.4, nas-36, R07B7.8, clc-5, nhr-178, M02G9.4, dbd-11, str-231, fipr-2, clec-62, tre-3, ptp-3, W05F2.4,
srh-68, dnj-5, F48G7.13, tap-1, col-140, str-153, F52F12.9, F28H7.3, Y7A5A.6, Y116A8C.3, scl-26, ZK1251.3, T05A7.11, clc-33, T27A1.1, pals-32, B0563.6, gst-34, F08G2.8, C15B12.9, C24B9.3, T06H11.2, pdfr-1, F28E10.5, str-149,
Y38C1AB.3, lbp-8, dpt-1, Y71A12B.25, F08F8.9, fbxa-136, F58H1.7, acbp-4, kola-3, cfim-1, rps-12, ZK353.9, T07F12.2, clec-264, R09H10.6, C10C6.13, tpan-1, ptr-25, F22E5.21, vps-2, C27C12.3, F56D6.6, R144.6, chs-2, rfth-1,
tsp-12, gtnt-18, K10D2.8, Y67D8C.2, Y54G11A.17, E01G6.1, ins-2, phat-6, C13A2.2, T26E4.4, mrpl-9, B0496.6, lido-6, F18E9.3, Y82E9BL.1, cng-1, nhr-250, wah-1, uncp-18, hira-1, tbx-36, C34H4.2, F07H5.13, ttr-2, hum-1,
F35D2.1, T24E12.13, nhr-68, prmt-6, chil-22, chil-10, sre-47, str-47, Y69A2AR.22, nhr-149, R03C1.1, C46H3.1, pes-2.1, smu-2, F28H6.6, gem-4, aqp-8, ugt-64, gtnt-37, C06E4.6, F23F1.4, gst-9, spe-38, valv-1, klp-7,
nspg-9, ipla-6, C26B9.1, ntl-9, C14A11.5, itr-1, Y116A8C.44, ltah-1.2, sre-9, F29B9.11, C53C11.2, T21B10.4, madd-2, Y106G6H.8, str-230, tsen-34, vps-60, hsp-16.11, mag-1, ztf-13, ced-11, ehs-1, srd-12, idpp-1, F20D1.3,
atg-5, zipt-17, C33D3.3, Y94H6A.3, dhps-1, oac-38, C30B5.6, riok-3, rcd-1, M03F4.6, dhs-2, F47B8.14, F39B2.5, 21ur-15364, Y50D4C.2, ZC477.10, math-40, pold-1, F58F9.1, H41C03.2, F26F4.8, skr-1, F28H7.2, ZK185.1, srbc-65,
F53F1.3, unc-61, F54G2.1, T10D4.1, T01C4.8, srt-62, cey-2, T24A6.17, F54F2.7, C49A9.1, C15H9.4, plpp-1.1, rplp-2.1, F10C1.9, fbxa-1, F40A3.3, twk-17, rpl-10L, Y73C8C.12, F10E7.1, hrg-1, C08D8.1, arr-1, Y73E7A.8, ret-1,
C04B4.6, srh-223, W01B11.1, K09C6.6, cka-1, F20D6.11, spig-6, pdcd-2, dys-1, dyci-1, atp-5, dsl-6, srw-41, Y53G8AM.7, C28D4.5, math-43, F14F7.5, clec-50, lbp-5, D1054.1, T05H10.8, fan-1, mab-3, F23H11.2, F39E9.6,
scrm-6, ceh-28, ttr-50, dbd-9, fbxb-103, rnh-2, T02E1.8, F16B4.2, F36H1.3, cit-1.2, srbc-38, Y75B7AR.1, F35B3.1, clec-259, npr-45, magu-4, C26B9.6, mbk-2, degl-1, C15A11.4, srh-139, npr-20, unc-132, spp-12, nspd-4,
Y39B6A.37, lem-2, Y22F5A.11, T14G8.4, Y37E11B.9, C08F1.6, atg-16.1, sma-5, fem-3, F35F11.3, F07B10.4, txdc-15, xrep-4, fbxb-31, sri-65, T25G12.3, pus-1, C07D10.5, R11D1.7, C05D11.1, F21C10.5, F29B9.5, rack-1, tnt-4, F58D2.5,
tsp-1, mrps-34, hizr-1, T25D1.1, srx-108, nas-23, dnc-3, ufd-3, T08B2.11, sru-36, sra-32, F27B3.7, acy-1, moma-1, nhr-72, C09E8.4, col-141, sri-37, srj-38, srbc-71, sqrd-1, math-11, F32H2.6, cyn-9, mbk-1,
C14A6.12, F33D4.6, sec-23, F22B8.3, fbxa-160, Y18D10A.21, him-17, F15H10.12, mrps-18C, mua-3, M04C3.1, hrpa-2, eak-4, C05E11.3, srw-56, fbxa-167, txt-10, Y68A4A.10, col-62, F28C6.10, fbxc-53, F33H12.7, cox-5A, iffb-1, sgk-1,
fshr-1, usp-33, knl-1, ints-2, nhr-216, F38A1.11, T08B1.4, K04C1.2, B0280.17, cnp-2, nssp-84, emb-27, Y67D8C.6, nrd-1, pudl-2, rpb-9, C29F4.3, F38E1.6, haf-8, elp-1, K07E3.1, Y71G12B.18, C47A4.1, sphk-1, ndua-7,
ZK1225.4, str-39, F22B7.3, Y45G12B.2, fbxa-106, srw-142, T07H6.4, acbp-5, gst-18, irld-67, fbxa-156, dyla-1, got-1.3, tsct-2, hinf-1, end-3, E03H4.8, W02B12.12, ztf-7, phkb-1, alh-12, F36H2.5, F37D6.3, F12E12.1, C26G2.2,
htp-1, rab-3, fbxa-10, clec-32, lin-41, Y37F4.7, rpl-42, fbxa-108, zig-4, dbd-19, Y73C8C.8, Y106G6D.3, F12A10.6, F42A10.6, arp-1, F59A6.10, Y37E11AL.1, ZK1240.5, clec-37, R04D3.4, ZK484.3, C34E10.9, T28A8.5, Y73F8A.10, ZK686.5,
F28E10.1, F42G2.2, C55B7.11, mec-18, F36G9.7, unc-1, F14H12.6, col-154, C06E2.5, utp-11, hsp-16.1, ctsa-2, C17A2.4, col-13, rei-1, Y38E10A.20, ppcd-1, C30G4.5, B0252.5, sar-1, C48B4.6, nhr-255, cutl-18, ttbk-8.1, F35G2.5,
Y60A9.1, C03B1.3, ilys-3, K02B12.2, F09G2.8, sulp-1, sra-4, C14C10.2, fipr-15, Y34D9A.3, ZK381.58, JC8.4, mpst-6, M04B2.4, srp-7, srg-48, Y51A2D.13, C45E5.1, hmit-1.1, cnc-5, kin-9, nlp-35, T10B5.2, cho-1, panl-3,
vpr-1, Y6E2A.1, nfm-1, mbl-1, T22F3.8, K06A4.7, ZC266.1, npp-25, clec-5, C18A3.11, nssp-88, sdz-33, C23F12.4, srg-15, nlp-17, C49G7.7, T22C8.1, F54C1.6, zyg-9, T20D4.3, ctsa-1.2, abhd-12, ceh-17, ttbk-8.2, ncr-1,
abi-1, Y56A3A.33, mcm-2, cuc-1, cwp-3, W02D7.9, C55A6.6, ncs-3, C14B1.3, ppt-1, Y18H1A.9, K03B8.14, W01C9.2, flr-1, F56C11.3, R01H2.1, exos-4.2, rpl-24, usp28, spcs-1, F36D1.14, Y116A8A.6, ints-1, ref-2, pst-2,
rpa-2, nduf-2.2, gcy-13, tyra-3, phdh-1, W09B7.3, Y44A6D.5, C47A10.16, str-99, btb-5, mask-1, Y57G7A.6, C16A3.6, ppm-1.A, spi-1, sru-35, set-23, srx-20, mct-4, F48C5.2, K02E2.7, cut-3, pmk-1, lin-38, acr-17,
F59B10.5, lat-1, nas-25, him-3, C03C11.1, nhr-276, fipr-23, grl-29, nas-6, F45D11.15, phf-33, mfsd-12, C27A7.5, sftb-1, Y66D12A.10, T19D2.3, F15E6.5, F18E3.12, mtd-1, srx-5, F26A1.3, F27E5.3, E01G4.5, nuaf-1, clec-205,
ech-6, sri-34, dsh-2, C49A1.1, lmd-3, F46C3.7, tpp-2, ZC178.2, K10C9.1, C41D7.1, gtnt-3, Y58A7A.2, clec-10, str-254, rpl-7, bath-23, F09C11.1, Y7A9A.1, C02F5.5, dnj-9, uda-1, pik-1, C35E7.7, hgo-1, Y111B2A.21,
zag-1, Y57G11B.2, srh-192, C16D9.3, W04A8.6, F55H2.7, dpy-13, Y39A1A.17, clec-117, Y48G1C.7, T03D3.5, F17H10.1, ptd-2, C25D7.16, W03D8.1, col-158, T01C3.2, snrp-27, cec-2, cpz-2, srg-60, R10H10.3, try-9, erl-1, hpo-33,
R151.8, let-268, bltp-3B, phf-31, ins-15, F44F4.10, jtr-1, spe-57, srg-1, F55A12.6, dyf-5, C06E1.1, K02F6.1, zfp-2, F16A11.1, C08E8.3, F54D10.9, prmt-1, srh-182, egg-6, rpb-11, fbxa-153, Y67A10A.11, emc-2, cdc-5L,
R11.4, fbxb-65, gplb-1, C50F4.16, dpf-2, pqn-36, smex-2, fbxc-55, T27F6.1, F23H11.4, pes-1, ari-1.3, ttr-33, ttr-4, str-245, Y57A10C.9, K07A1.15, let-721, F08F3.8, tgt-1, nop-1, W09C5.1, C27A12.4, unc-39, sel-13,
amx-2, dpy-2, grd-15, srh-204, dhs-3, K01B6.4, wdr-12, fbxa-57, F14F8.9, W05B10.4, T10C6.6, oac-30, npr-17, H25K10.1, xtr-2, Y46G5A.7, cylc-2, pezo-1, srw-111, bath-9, F29D10.3, W06G6.2, R05F9.7, Y55F3C.13, ani-1,
ZK856.4, nhr-225, cyp-34A7, F48C1.9, F10E9.7, M6.11, C06A12.3, F08F1.9, ugt-14, C49A9.4, zipt-15, gnrr-6, rpl-23A.1, tag-335, K12H6.7, fbxb-119, str-258, K04G2.12, tsp-19, Y51H4A.16, F38H4.4, F33E2.4, C54E10.7, str-129, C24A11.6,
exos-7, irld-38, K12D12.5, B0025.4, fbxa-178, str-101, T28A11.13, W04D2.4, C36C9.6, Y39A1A.18, T23F1.3, eif-3.I, cyn-16, C24H11.1, Y51H7C.1, ZK512.2, fbxb-49, dnj-27, Y97E10AL.1, hum-8, sro-1, dod-3, nstp-5, C43D7.7, obr-3,
clec-216, klp-17, Y38E10A.2, lst-1, K12G11.6, M162.15, prx-11, ins-26, rnh-1.0, ttr-30, C52E4.7, bbs-8, C15F1.5, gdi-1, F53C11.1, F45D11.16, rde-10, rml-4, cyp-35A3, prp-18, slc-25A32, drh-1, T07E3.2, F18E2.15, bath-7,
rnp-4, srh-286, ZK418.7, Y54E2A.4, R10D12.15, ssu-2, lgc-6, fbxa-142, C50B6.3, clec-123, Y6G8.8, E02C12.9, sdz-4, gcy-20, Y51H4A.23, fax-1, xpo-3, ida-1, C02H6.3, F54H12.7, msrp-3, B0034.2, psf-1, ZK546.2, ntl-3,
frk-1, B0228.7, str-154, srbc-63, C52A11.3, rab-21, ugt-32, F26F12.8, W05H9.2, srg-65, W04A4.2, piga-1, nep-11, ZK418.11, C38C3.4, F37B4.14, mog-5, srxa-13, maoc-1, C54D2.6, cest-2.1, R02C2.7, glc-4, lec-2, olrn-1,
haf-3, pqn-51, gap-3, Y47G6A.25, slcr-46.1, shc-2, srt-18, sig-7, srx-90, ceh-20, ppfr-1, col-180, gmd-2, grl-27, srw-127, sru-45, B0001.8, tbx-39, zipt-7.1, R105.1, irld-59, parn-1, mis-12, C46A5.4, mpst-3,
str-136, K01C8.2, C18D11.6, C09H5.7, C29F9.6, ace-1, vps-45, R04A9.3, F42G4.6, tag-325, Y57A10A.5, spi-4, Y51B9A.9, ttc-37, F33H2.2, pph-4.2, str-130, nhr-113, Y34B4A.4, Y82E9BL.19, F46C3.2, R08E5.1, T03F1.11, daf-38, B0564.9,
21ur-14670, T12A2.5, F33A8.7, lin-26, Y38C1AB.1, clec-66, F54G2.2, srd-42, srz-94, pugs-7, T05B4.9, rsp-4, ugt-47, C47G2.3, stl-1, T25F10.1, ZC449.1, dhfr-1, clk-1, rps-2, W02H5.16, F39G3.4, srd-58, W03D8.7, C25G4.7,
mrps-15, sars-1, ttll-15, C44C11.6, T10B11.5, tbb-2, K07A12.8, air-2, asp-13, F10E7.9, M04D8.8, cmd-1, cdc-25.3, clec-26, dmsr-3, irld-10, C14C11.1, C34F6.9, Y41C4A.9, M03E7.3, Y53F4A.2, F07C3.16, apc-10, C26B2.5, pcbd-1,
Y116F11B.6, pcp-4, srd-27, T18D3.1, ribo-1, nsy-7, Y113G7C.1, Y54G2A.12, xrn-2, F21D5.3, pqn-78, T02G5.15, ifas-2, best-10, snt-1, mtm-5, ssp-28, Y54G2A.44, btb-12, F11G11.5, C34E11.7, nrde-3, mon-2, cec-1, F13D11.4,
C17G10.6, lin-49, T04H1.5, K02D3.1, F53G12.13, strt-7, dmsr-6, spv-1, T22B2.5, tub-2, ttr-49, cku-70, nhr-283, kxd-1, K08F9.1, ZC15.5, F37H8.5, sumv-2, sdz-6, cox-15, dohh-1, erp-44.1, nhr-98, smc-4, K08C7.6,
str-209, frpr-8, pde-5, C46H11.7, srj-4, C36E8.6, srh-203, rpa-4, lipl-5, fbxb-47, ZK809.9, pat-3, nhr-27, nep-18, dyn-1, F39F10.5, gtnt-40, F13G3.12, K09C6.7, ptp-5.1, C26B9.3, fbf-2, R01B10.2, nhr-67, pdp-1,
ZK1055.2, T02C5.1, C02F5.2, F08G2.4, T10C6.10, cic-1, F01F1.2, mdt-8, F55F8.7, F02H6.71, cnc-3, D1086.1, gla-3, hasp-1, mtss-1, flp-27, R02D5.10, best-26, F57G12.1, D1086.19, gpa-15, C33B4.2, C02B8.1, sec-61.G, R05D3.6,
sut-2, C09E7.9, Y106G6D.6, F40A3.2, F36H1.11, osm-10, R07E5.17, F55E10.2, tmem-24, unc-8, srh-235, chil-2, acox-3, ceh-33, H20J04.1, ttx-1, W08E12.6, rig-3, wht-1, Y41D4B.17, F57A8.10, T25F10.3, F25E2.2, irld-35, mrpl-28,
wht-3, Y41C4A.8, otpl-6, Y71F9AL.12, ccf-1, air-1, srt-11, sptl-2, kqt-2, fasn-1, mig-10, rga-4, dnj-19, K01D12.15, lin-8, C32H11.11, F58G11.4, faah-5, gna-2, R05G9.5, C55C3.7, M04C9.3, M151.2, Y37E11B.5, nars-2,
F56C3.10, sdz-11, hmg-1.2, gba-1, taf-3, fdx-2, C09E7.6, W04G3.5, T01H3.5, twk-1, B0304.2, phf-32, Y43D4A.5, ugt-25, aip-1, srsx-8, sri-73, let-522, Y113G7B.12, pqn-31, Y50D4B.2, srh-308, nspa-4, fbxa-149, nspf-2,
ubxn-5, Y38E10A.9, cal-8, C45B11.9, F38G1.3, ctnb-1, Y65B4BL.6, Y41D4A.4, smex-1, tol-1, C37E2.3, C53A3.3, K04C1.5, Y41C4A.22, srh-61, srh-129, nhr-4, ahsa-1, cbd-1, igdb-1, brd-1, Y48C3A.1, ZK1240.2, Y22D7AL.6, srd-59,
R08E3.3, W08G11.1, ZC196.2, ama-1, W03D2.6, alh-2, mdt-6, cdl-1, AC3.12, F54D12.1, K01D12.1, C01G10.1, Y73B6BL.31, srb-17, hil-5, str-177, Y7A5A.9, ZK1086.2, C54D10.13, spin-2, dhs-15, F09E10.6, Y57G11C.1144, egl-26, dhhc-13,
sna-2, caap-1, skr-3, D2005.1, B0507.7, Y32H12A.8, R148.4, lgc-54, nhr-263, R12E2.8, insc-1, T24H7.2, gst-4, odr-10, msh-5, rpn-13, smgl-2, cutl-11, srw-75, T25B9.4, gex-5, F59A3.7, K05F6.4, mltn-4, C50B6.7,
psf-2, F59A3.8, nspe-6, sri-1, F55C9.11, nspg-3, swt-3, Y54G11A.3, Y2H9A.4, C02G6.1, Y65A5A.24, cpsf-4, srh-213, med-1, C14E2.6, Y75B8A.37, C15A11.2, R09D1.14, pnc-1, npr-35, irld-57, Y57G11C.23, klp-15, C33D3.5, clec-36,
slc-25A42, unc-43, clec-258, Y106G6E.4, eif-3.G, srbc-34, str-124, cyp-14A2, col-162, manf-1, kreg-1, C02B10.4, Y14H12A.1, F38B2.2, C09F9.1, Y68A4A.13, F59C6.12, fbxa-73, Y26G10.4, slc-25A10, F45E1.2, hrpu-2, srh-214, msp-53, C34D1.4,
F09E5.8, R08C7.8, srh-210, Y75B8A.23, C28F5.4, str-232, C54C6.7, bbln-1, K09H11.10, dach-1, cdc-26, str-226, algn-7, bli-4, C17G10.1, F46B3.14, F54E2.5, nstp-8, inx-8, try-15, nsph-4.2, sut-1, F47B3.6, lido-12, rsp-3,
srb-7, wdr-48, T02G6.2, rpl-37A, C30G7.3, F49C5.3, rab-10, plc-3, T14G8.3, H31G24.1, F19F10.11, C13B9.2, rars-1, ept-1, dig-1, F53C3.1, syf-3, srh-305, C15C7.4, ZK593.2, col-12, par-6, srd-53, B0222.11, F44E5.2,
seip-1, Y53F4B.17, F10E9.1, ceh-83, ess-2, F47C12.8, Y19D10A.2, hyls-1, T10G3.4, pfn-3, pdf-2, Y51H7C.3, F56D2.5, trh-1, M176.10, chil-4, sre-2, spig-17, oac-52, pfd-1, lron-4, F59A3.12, T27E9.2, ptr-18, srv-15,
arrd-3, cutl-23, nlp-55, fbxc-9, mel-28, srsx-5, rabn-5, swsn-3, W09G3.7, cest-2.2, sri-14, pqn-27, C07G3.8, rbm-25, sdpn-1, T05E12.8, T11F9.1, F32E10.5, Y82E9BL.12, C09D4.1, ipp-5, sra-9, rbm-7, F54H5.5, ocr-3,
tsp-10, rps-13, F38A6.4, ZC487.3, C28G1.6, ncr-2, F39F10.2, 2L52.1, ZK909.7, K09C6.10, srh-69, Y116A8C.49, gipc-2, msrp-4, Y105E8B.7, F49F1.12, C41G11.1, C13C4.7, F49D11.4, Y105C5B.9, stdh-3, C05C10.7, CD4.5, ptr-22, clec-134,
srw-118, T10E9.1, B0272.3, vab-2, C52A11.5, ucr-11, nhr-242, crb-1, bath-47, rtkn-1, mdf-2, tiar-1, nssp-17, F56D5.2, trpp-1, rpb-6, K04G11.3, irld-9, sre-30, Y73B6BL.12, F07F6.8, C03A7.13, ZK1010.6, Y54G11A.7, F46C8.1,
irld-32, C08F8.6, F25E5.2, famh-136, srd-38, mdt-30, ndab-1, T09E11.3, K08E4.7, dac-1, B0207.7, M01E5.1, nstp-7, R03H10.6, cut-1, Y11D7A.5, myo-6, dbd-5, ztf-2, Y37A1A.2, nlp-47, seld-1, rep-1, ZC13.2, rgs-8.1,
C26D10.4, F09C6.10, dhs-16, ztf-25, Y26D4A.21, Y55F3AM.5, Y49F6C.2, R02E12.5, F35F10.13, pacl-1, lhfp-4, Y22D7AL.11, hpo-9, C29F7.1, F32A7.8, gex-3, fbxa-67, col-146, Y82E9BL.18, C29E4.15, abf-5, irld-31, C48E7.1, M04F3.4, col-84,
ZK1248.5, swip-10, srh-187, dock-11, srt-59, T05C12.11, K01A12.3, zfh-2, ssp-9, fbxa-64, btb-13, srh-122, abu-7, srbc-82, Y110A2AL.2, fbf-1, F54D11.3, K02C4.2, T25G12.2, Y54G11A.4, C30F12.3, sru-37, rpl-37.1, T11F8.4, hst-2,
B0205.12, str-188, K12H4.5, srh-141, scl-21, Y43F8B.9, C27D8.3, C16C8.12, Y40H7A.3, C40H1.9, Y119C1B.1, K01D12.7, sra-22, Y47D3A.13, R07B1.9, vha-4, syf-1, ZC190.2, tra-1, grl-26, C53A3.1, W06D4.3, Y22D7AL.16, sra-39, R06F6.8

Transcription factor: lim-4 (LIM/homeobox protein lim-4)
